GO term: positive regulation of BMP signaling pathway
Species: Drosophila melanogaster
Database: Gene Ontology annotations
Description: Any process that activates or increases the frequency, rate or extent of BMP signaling pathway activity.
Identifier: GO:0030513
Synonyms: positive regulation of BMP signalling pathway; positive regulation of bone morphogenetic protein signaling pathway; positive regulation of bone morphogenetic protein signalling pathway; up regulation of BMP signaling pathway; up-regulation of BMP signaling pathway; upregulation of BMP signaling pathway
Parent terms: is a regulation of BMP signaling pathway; is a positive regulation of transmembrane receptor protein serine/threonine kinase signaling pathway
Regulates: positively regulates BMP signaling pathway
Aspect: biological process
Evidence codes: IBA biological aspect of ancestor; IDA direct assay; IEA electronic annotation; IGI genetic interaction; IMP mutant phenotype

Genes annotated directly (23):
- cv (crossveinless): involved in, IMP PMID:15711536; IMP (part of positive regulation of imaginal disc-derived wing vein specification) PMID:15936330; IGI with dpp, gbb PMID:19244280; IMP PMID:23555308
- sog (short gastrulation): involved in, IMP (part of positive regulation of imaginal disc-derived wing vein specification) PMID:15936330
- cv-2 (crossveinless 2): involved in, IMP PMID:10952893; IMP PMID:18539121; IBA
- lqf (liquid facets): involved in, IGI with wit PMID:23840387
- tsg (twisted gastrulation): involved in, IGI with srw PMID:41791450
- cv-d (crossveinless d): involved in, IMP PMID:22573617
- faf (fat facets): involved in, IGI with Med PMID:22745309
- cmpy (crimpy): involved in, IMP PMID:25453556
- srw (shrew): involved in, IGI with dpp PMID:1618130; IMP PMID:17969149; IMP (has input tld) PMID:41791450
- cbt (cabut): involved in, IMP PMID:21494610; IMP PMID:34016750
- Lis-1 (Lissencephaly-1): involved in, IDA PMID:21041636
- tok (tolkin): involved in, IGI with sog, tsg PMID:21839924; IEA
- nord (nord): involved in, IMP (causally upstream of cell proliferation involved in imaginal disc-derived wing morphogenesis) PMID:35037619
- Gli (Gliotactin): involved in, IMP PMID:33064024
- magu (magu): involved in, IMP PMID:20453847; IDA PMID:21723859; IDA PMID:21835621; IMP PMID:22039350
- CG31869 (uncharacterized protein): involved in, IBA
- Pngl (PNGase-like): involved in, IMP PMID:28826503; IMP PMID:32720893; IBA
- lili (lilipod): involved in, IGI with tkv PMID:26512105; IGI with Dad PMID:26512105
- tld (tolloid): involved in, IDA PMID:12925593; IGI with sog, tsg PMID:12925593; IGI with dpp PMID:1618130; IGI with dpp PMID:7600963; 3 more
- NiPp1 (Nuclear inhibitor of Protein phosphatase 1): involved in, IGI with put PMID:12750335; IBA
- I-2 (Inhibitor-2): involved in, IGI with put PMID:12750335
- dally (division abnormally delayed): involved in, IMP PMID:12620978; IMP PMID:15963974; IMP PMID:17166918; IMP PMID:19793889; 4 more
- Ote (Otefin): involved in, IGI with tkv PMID:18410727
